Disease: spinocerebellar ataxia 5
Species: Mus musculus
Database: Rat Genome Database disease ontology annotations
Description: An autosomal dominant cerebellar ataxia that is characterized by the early-onset of cerebellar signs and eye movement abnormalities with a very slow disease progression, and has material basis in mutation in the SPTBN2 gene.
Identifier: DOID:0050882
Synonyms: SCA5; spinocerebellar ataxia type 5
Parent terms: is a autosomal dominant cerebellar ataxia
Evidence codes: IAGP association of genotype and phenotype; ISO sequence orthology

Genes annotated directly (1):
- Sptbn2 (spectrin beta, non-erythrocytic 2): IAGP from MouseDO; ISO from OMIM; ISO from ClinVar PMID:16429157
